# ZXDC (ZXD family zinc finger C)

Organism: Homo sapiens
Source: ChEA3 tissue library, heart
Content: genes co-expressed with the factor in samples of this tissue

Co-expressed genes (300):
RREB1, ARHGEF11, CBFA2T2, MTOR, FBXO42, PRPF8, ERC1, DNHD1, PRDM15, ZZEF1, ZFYVE26, IFT172, FAM193A, AMBRA1, RBM33, ZNF592, KANSL1, MED12, GTF3C1, HTT, RBSN, PI4KA, ZNF318, MADD, ENOSF1,
FOXJ3, CDK5RAP2, DIDO1, NUP98, GBF1, TRAPPC9, TFDP2, DEPDC5, PHF12, BBS1, HDAC6, SMYD4, ZNF445, LMTK2, UBE4A, NOL9, UBE4B, MIDEAS, ANKRD17, MYO18A, HIP1, PAN2, GIGYF2, WDR27, ECPAS,
NR2C2, CHD2, AFF1, ATP11A, AGO4, EMSY, ARNT, CCDC40, HUWE1, ZNF7, MTR, GON4L, CHD6, RGS12, SZT2, CLK3, SPTBN1, UBAP1L, FAN1, SPG11, GCN1, CDK13, DDX19A, SCAF8, FOXJ2,
ZSCAN30, SOCS7, USP22, RTL6, SCMH1, UBR4, MAP3K4, DCAF5, ZNF236, GPATCH8, GTF2IRD1, HIPK1, TARBP1, PHF21A, XPO7, RALGAPA2, DNAH1, ZCCHC14, RPRD2, KIF1B, RAD54L2, RBM28, POLR3E, DCAF1, TUB,
SPTAN1, ASH1L, TTC28, KIF13A, ZNF346, HERC2, ZSCAN25, CAMSAP1, SPEG, ELP3, ALS2, MAGI1, CHD8, POLM, PALM2AKAP2, SSH2, DUSP16, TRAPPC2, SSBP2, TUT4, USP4, GATAD2B, ZNF746, DNAAF9, ANKRD16,
UBR5, TSTD2, NFRKB, NFYC, PARP6, TNRC6B, TRAPPC10, NCOA6, PPIP5K1, ARHGAP44, MTSS1, CRKL, USP25, KLC1, UNC13B, ARPIN, RBM23, ARFGEF2, UBN2, LUC7L, CLASP1, TMCC1, LINC02210, MYO18B, MZF1,
MRTFB, GEMIN5, PHF2, DENND5A, DYRK1A, OXNAD1, SEC24B, TMEM94, FOCAD, BCAS3, HINFP, CABIN1, ATF7IP, MBD1, ARHGEF7, SVIL, BTRC, TNKS, INPP4A, TNRC6A, B3GALNT2, FARP2, SATB1, WDFY2, ASAP3,
SON, HDAC4, SYNRG, ZNF606, ZNF532, DHX30, PCDHGB7, FNTB, RNF216, LTBP1, MED17, NELFCD, FAM120B, HIF1AN, KDM4C, MDM4, UBN1, PIP4K2B, ALPK2, MAPKAPK5, ACP6, TCEANC2, SUDS3, SETD2, ZNF276,
KIAA0319L, ULK2, UBR2, C15orf40, ARHGAP31, OTUD4, CASZ1, ANKRD10, UBE2O, ALPK3, ZNRF3, GNL3L, ARHGEF9, SUGP2, PUM1, WDR20, ALG9, THRAP3, ANAPC5, RNF31, ZNF587, ZNF431, TTC12, PACS2, RANBP10,
ZNF250, CEP43, COG2, FBH1, SPEN, TBC1D5, FBXO34, FCSK, PAXIP1, DHTKD1, CNNM3, WASH5P, RAPGEF2, MTMR4, BCL7A, GARRE1, ETV3, SNX15, MED24, TCHP, ELF2, NCOA2, VPS8, SECISBP2, RBFOX2,
ELAC2, ZNF496, RFFL, CEP104, SLC20A2, OSBPL2, ANKS1A, MGAT5, HPS4, INTS3, TERF2, KMT2D, SETDB1, WDR91, C8orf44, STAG3L5P, TRMT10B, CRYZL1, PIK3C2B, LAMB2, OBSCN, RNPC3, NUP88, CELF1, TGFBRAP1,
IRS1, ATP9A, SLC35D1, WDR59, ZNF426, COQ4, UNK, ZNF776, MCM3AP, ZNF333, CYB5R5, EXOC7, RP11-437B10.1, DDHD2, USF3, TRAPPC12, MVB12B, ASB16, AGO3, MORN1, ZKSCAN8, CDC42BPB, HERC3, LRRC57, SBF1
